metanephric part of ureteric bud development
Homo sapiens, Gene Ontology annotations

The development of the portion of the ureteric bud tube that contributes to the morphogenesis of the metanephros.

Identifier: GO:0035502
Parent terms: is a tube development; is a animal gross anatomical part developmental process; part of ureteric bud development; part of metanephros morphogenesis
Aspect: biological process
Evidence codes: IEA electronic annotation; IEP expression pattern

Genes annotated directly (4):
- LHX1 (LIM homeobox 1): involved in, IEA
- CALB1 (calbindin 1): involved in, IEA
- PKD2 (polycystin 2, transient receptor potential cation channel): involved in, IEP PMID:11891195
- FOXJ1 (forkhead box J1): involved in, IEP PMID:9530170
